# mevalonate

Organism: Homo sapiens
Source: Harmonizome dataset GeneRIF Biological Term Annotations
Set type: biological term
Association: gene-biological term associations from literature-supported statements describing functions of genes
Measurement: association by literature curation

Genes (19):
HMMR TRG MVD HMGCR CASP1 YAP1 RHOB TRD PTH RHOA RAP1A NLRP3 LHCGR IL1B FDPS APP PMVK MVK RAC1
